Organism: Homo sapiens
Source: CellMarker 2.0
Tissue: Lateral ganglionic eminence
Condition: normal

Marker genes (1):
- MEIS2 (Meis homeobox 2): experiment (PMID 33958447)

Cell type: LGE-lineage cell (lateral ganglionic eminence), Lateral ganglionic eminence
Papers: The coding and long noncoding single-cell atlas of the developing human fetal striatum. Science (New York, N.Y.) 2021 (PMID 33958447)
